# P-type potassium:proton transporter activity

Organism: Bos taurus
Source: Gene Ontology annotations
Aspect: molecular function
Evidence codes: IBA biological aspect of ancestor; IEA electronic annotation

Enables the transfer of a solute or solutes from one side of a membrane to the other according to the reaction: ATP + H2O + H+(in) + K+(out) = ADP + phosphate + H+(out) + K+(in).

Genes annotated directly (2):
- ATP12A (ATPase H+/K+ transporting non-gastric alpha2 subunit): enables, IEA
- ATP4A (ATPase H+/K+ transporting subunit alpha): enables, IEA; IBA

Identifier: GO:0008900
Synonyms: hydrogen/potassium-exchanging ATPase activity; hydrogen:potassium exchanging ATPase activity; hydrogen:potassium-exchanging ATPase activity
Parent terms: is a P-type proton-exporting transporter activity; is a P-type potassium transmembrane transporter activity
